Gene set: regulation of translational initiation (GO:0006446)
Species: Danio rerio
Database: FishEnrichr library GO Biological Process GeneRIF Predicted zscore
Set type: genes predicted for the term from their co-expression with genes already linked to it

Genes (52):
- ajuba (ajuba LIM protein)
- ak2 (adenylate kinase 2)
- akt2 (AKT serine/threonine kinase 2)
- aurkb (aurora kinase B)
- cav1 (caveolin 1)
- cct2 (chaperonin containing TCP1, subunit 2 (beta))
- cdk1 (cyclin dependent kinase 1)
- cdk2 (cyclin dependent kinase 2)
- cemip2 (cell migration inducing hyaluronidase 2)
- ctsk (cathepsin K)
- ddx27 (DEAD-box helicase 27)
- dtnba (dystrobrevin, beta a)
- ehd1b (EH domain containing 1b)
- ephb4b (eph receptor B4b)
- erbb2 (erb-b2 receptor tyrosine kinase 2)
- fbl (fibrillarin rRNA 2'-O-methyltransferase)
- fzd2 (frizzled class receptor 2)
- gpc4 (glypican 4)
- hars (histidyl-tRNA synthetase)
- iars1 (isoleucyl-tRNA synthetase 1)
- inppl1a (inositol polyphosphate phosphatase like 1a)
- irf3 (interferon regulatory factor 3)
- krt8 (keratin 8)
- lbx2 (ladybird homeobox 2)
- metap2b (methionyl aminopeptidase 2b)
- mthfd1b (methylenetetrahydrofolate dehydrogenase (NADP+ dependent) 1b)
- myh10 (myosin, heavy chain 10, non-muscle)
- myo1cb (myosin Ic, paralog b)
- naca (nascent polypeptide associated complex subunit alpha)
- nme2b.1 (NME/NM23 nucleoside diphosphate kinase 2b, tandem duplicate 1)
- pes1 (pescadillo ribosomal biogenesis factor 1)
- plod1a (procollagen-lysine, 2-oxoglutarate 5-dioxygenase 1a)
- prim1 (DNA primase subunit 1)
- rab11a (RAB11a, member RAS oncogene family)
- rock2a (rho-associated, coiled-coil containing protein kinase 2a)
- rpl22 (ribosomal protein L22)
- rpl22l1 (ribosomal protein L22-like 1)
- rpl3 (ribosomal protein L3)
- rpl5a (ribosomal protein L5a)
- rps19 (ribosomal protein S19)
- ruvbl2 (RuvB-like AAA ATPase 2)
- sdc2 (syndecan 2)
- sec13 (SEC13 homolog, nuclear pore and COPII coat complex component)
- selenoh (selenoprotein H)
- slc11a2 (solute carrier family 11 member 2)
- smyd1b (SET and MYND domain containing 1b)
- snu13b (SNU13 homolog, small nuclear ribonucleoprotein b (U4/U6.U5))
- tars1 (threonyl-tRNA synthetase 1)
- vdac2 (voltage-dependent anion channel 2)
- wls (Wnt ligand secretion mediator)
- yap1 (Yes1 associated transcriptional regulator)
- ybx1 (Y box binding protein 1)
